[heparan sulfate]-glucosamine 3-sulfotransferase 1 activity (GO:0008467)
Homo sapiens, miEAA, GO Annotations indirect mature

microRNAs (141):
hsa-miR-483-3p, hsa-miR-485-3p, hsa-miR-4642, hsa-miR-7151-3p, hsa-miR-372-3p, hsa-miR-520d-3p, hsa-miR-6864-5p, hsa-miR-548f-3p, hsa-miR-6780a-3p, hsa-miR-520c-3p, hsa-miR-93-5p, hsa-miR-570-5p, hsa-miR-18a-3p, hsa-miR-100-5p, hsa-miR-1267, hsa-miR-6878-3p, hsa-miR-92a-3p, hsa-miR-512-3p, hsa-miR-6807-5p, hsa-miR-5585-5p, hsa-miR-4668-3p, hsa-miR-539-5p, hsa-miR-4539, hsa-miR-526b-3p, hsa-miR-520g-3p,
hsa-miR-548ai, hsa-miR-17-5p, hsa-miR-6810-3p, hsa-miR-4772-3p, hsa-miR-539-3p, hsa-miR-6875-3p, hsa-miR-548a-3p, hsa-miR-619-5p, hsa-miR-3616-5p, hsa-miR-4724-5p, hsa-miR-1234-3p, hsa-miR-548az-3p, hsa-miR-941, hsa-miR-6849-3p, hsa-miR-150-5p, hsa-miR-744-3p, hsa-miR-7151-5p, hsa-miR-3194-3p, hsa-miR-4691-3p, hsa-miR-548ba, hsa-miR-132-3p, hsa-miR-573, hsa-miR-520a-3p, hsa-miR-106a-5p, hsa-miR-6744-3p,
hsa-miR-520e-3p, hsa-miR-30a-3p, hsa-miR-373-3p, hsa-miR-7109-3p, hsa-miR-6501-5p, hsa-miR-548ar-3p, hsa-miR-4757-5p, hsa-miR-6506-5p, hsa-miR-6845-3p, hsa-miR-4313, hsa-miR-302b-3p, hsa-miR-20a-5p, hsa-miR-4638-5p, hsa-miR-4766-5p, hsa-miR-5693, hsa-miR-5190, hsa-miR-7107-5p, hsa-miR-504-3p, hsa-miR-122-5p, hsa-miR-4668-5p, hsa-miR-6720-5p, hsa-miR-5691, hsa-miR-4276, hsa-miR-6747-3p, hsa-miR-548ax,
hsa-miR-513a-3p, hsa-miR-5589-5p, hsa-miR-302d-3p, hsa-miR-144-5p, hsa-miR-3662, hsa-miR-192-5p, hsa-miR-5698, hsa-miR-4731-5p, hsa-miR-3925-3p, hsa-miR-3135b, hsa-miR-6801-3p, hsa-miR-548ag, hsa-miR-4438, hsa-miR-186-3p, hsa-miR-6504-3p, hsa-miR-508-5p, hsa-miR-3606-3p, hsa-miR-3120-3p, hsa-miR-548e-3p, hsa-miR-627-3p, hsa-miR-6512-3p, hsa-miR-302c-3p, hsa-miR-452-3p, hsa-miR-302a-3p, hsa-miR-143-5p,
hsa-miR-766-3p, hsa-miR-513c-3p, hsa-miR-6126, hsa-miR-4659b-3p, hsa-miR-4704-3p, hsa-miR-1976, hsa-miR-30e-3p, hsa-miR-6885-3p, hsa-miR-1307-3p, hsa-miR-5582-3p, hsa-miR-4430, hsa-miR-20b-5p, hsa-miR-4680-5p, hsa-miR-1251-3p, hsa-miR-493-3p, hsa-miR-519d-3p, hsa-miR-520b-3p, hsa-miR-4477a, hsa-miR-30d-3p, hsa-miR-335-3p, hsa-miR-6727-3p, hsa-miR-3182, hsa-miR-4659a-3p, hsa-miR-6499-3p, hsa-miR-302e,
hsa-miR-3652, hsa-miR-4423-5p, hsa-miR-367-5p, hsa-miR-6075, hsa-miR-6805-3p, hsa-miR-106b-5p, hsa-miR-548ao-5p, hsa-miR-21-5p, hsa-miR-4635, hsa-miR-5089-5p, hsa-miR-4290, hsa-miR-520h, hsa-miR-548c-3p, hsa-miR-212-3p, hsa-miR-4722-3p, hsa-miR-6778-3p
